Organism: Schizosaccharomyces pombe
Source: PomBase single-locus phenotype annotations

Genes whose perturbation gives this phenotype (1):
- clr3 (class 2 histone deacetylase Clr3): clr3delta (deletion, Chromatin immunoprecipitation experiment) PMID:41786738

Phenotype: FYPO:0010074
Identifier: FYPO:0010074
